organ growth
Sus scrofa, Gene Ontology annotations

The increase in size or mass of an organ. Organs are commonly observed as visibly distinct structures, but may also exist as loosely associated clusters of cells that function together as to perform a specific function.

Identifier: GO:0035265
Parent terms: is a multicellular organismal process; is a developmental growth
Child terms with annotated genes: heart growth (6); lung growth (2); prostate gland growth (3); bone growth (10)
Aspect: biological process
Evidence codes: IEA electronic annotation

Genes annotated directly (3):
- DLL1 (delta like canonical Notch ligand 1): involved in, IEA
- IER3IP1 (immediate early response 3 interacting protein 1): involved in, IEA
- YAP1 (Yes1 associated transcriptional regulator): involved in, IEA

Further genes annotated to more specific terms (20):
- S1PR1 (sphingosine-1-phosphate receptor 1)
- EVC (EvC ciliary complex subunit 1)
- TGFB2 (transforming growth factor beta 2)
- SOX9 (SRY-box transcription factor 9)
- MESP1 (mesoderm posterior bHLH transcription factor 1)
- CER1 (cerberus 1, DAN family BMP antagonist)
- LEP (leptin)
- PSAPL1 (prosaposin like 1)
- DDR2 (discoidin domain receptor tyrosine kinase 2)
- PSAP (prosaposin)
- LEPR (leptin receptor)
- RARG (retinoic acid receptor gamma)
- FGF7 (fibroblast growth factor 7)
- NPPC (natriuretic peptide C)
- ATF2 (activating transcription factor 2)
- FGF10 (fibroblast growth factor 10)
- DIPK2A (divergent protein kinase domain 2A)
- NPR2 (natriuretic peptide receptor 2)
- NOTCH1 (notch receptor 1)
- BMP10 (bone morphogenetic protein 10)
